Organism: Homo sapiens
Source: Rat Genome Database disease ontology annotations
Evidence codes: IAGP association of genotype and phenotype

Genes annotated directly (1):
- TP73 (tumor protein p73): IAGP from ClinVar; IAGP from OMIM; IAGP from ClinVar PMID:25741868

Disease: primary ciliary dyskinesia 47 and lissencephaly
A primary ciliary dyskinesia characterized by onset of recurrent respiratory infections and respiratory dysfunction caused by defective mucociliary clearance in early childhood and neurologic features, such as impaired intellectual development and central hypotonia, associated with structural brain abnormalities, most notably lissencephaly and thin or absent corpus callosum, that has material basis in homozygous mutation in the TP73 gene on chromosome 1p36. Situs abnormalities have not been reported.
Identifier: DOID:0070760
Synonyms: CILD47; Primary Ciliary Dyskinesia 47; primary ciliary dyskinesia-47 and lissencephaly
Parent terms: is a lissencephaly; is a autosomal recessive disease; is a primary ciliary dyskinesia
